Organism: Candida tropicalis MYA-3404
Source: Gene Ontology annotations
Aspect: biological process
Evidence codes: IEA electronic annotation

Genes annotated directly: acts upstream of or within, IEA (9):
SPO1, CTRG_02896, CTRG_01633, CTRG_02895, CTRG_02897, PLB4.5, CTRG_02894, PLB3, PLB5

Further genes annotated to more specific terms (1):
- GDE1 (glycerophosphocholine phosphodiesterase)

GO term: phospholipid catabolic process
The chemical reactions and pathways resulting in the breakdown of phospholipids, any lipid containing phosphoric acid as a mono- or diester.
Identifier: GO:0009395
Synonyms: phospholipid breakdown; phospholipid catabolism; phospholipid degradation
Parent terms: is a phospholipid metabolic process; is a lipid catabolic process; is a organophosphate catabolic process
Child terms with annotated genes: glycerophospholipid catabolic process (1)
